GO term: dihydrolipoyl dehydrogenase (NADH) activity
Species: Macaca mulatta
Database: Gene Ontology annotations
Description: Catalysis of the reaction: N(6)-[(R)-dihydrolipoyl]-L-lysyl-[protein] + NAD+ = N(6)-[(R)-lipoyl]-L-lysyl-[protein] + NADH + H+.
Identifier: GO:0004148
Parent terms: is a oxidoreductase activity, acting on a sulfur group of donors, NAD(P) as acceptor
Aspect: molecular function
Evidence codes: IBA biological aspect of ancestor; IEA electronic annotation

Genes annotated directly (1):
- DLD (dihydrolipoamide dehydrogenase): enables, IBA; IEA
